# regulation of protein lipidation

Organism: Homo sapiens
Source: Harmonizome dataset GO Biological Process Annotations 2025
Set type: biological process
Association: gene-biological process associations from curated gene annotations
Measurement: association by literature curation

Any process that modulates the frequency, rate or extent of protein lipidation. (Gene Ontology, GO_1903059)

Genes (7):
- DBI (diazepam binding inhibitor, acyl-CoA binding protein)
- RAB3GAP1 (RAB3 GTPase activating protein catalytic subunit 1)
- GBA1 (glucosylceramidase beta 1)
- RAB3GAP2 (RAB3 GTPase activating non-catalytic protein subunit 2)
- RABL3 (RAB, member of RAS oncogene family like 3)
- PIK3C3 (phosphatidylinositol 3-kinase catalytic subunit type 3)
- SVIP (small VCP interacting protein)

Link: http://amigo.geneontology.org/amigo/term/GO:1903059
